GO term: nBAF complex
Species: Gallus gallus
Database: Gene Ontology annotations
Description: A SWI/SNF-type complex that is found in post-mitotic neurons, and in human contains actin and proteins encoded by the ARID1A/BAF250A or ARID1B/BAF250B, SMARCD1/BAF60A, SMARCD3/BAF60C, SMARCA2/BRM/BAF190B, SMARCA4/BRG1/BAF190A, SMARCB1/BAF47, SMARCC1/BAF155, SMARCE1/BAF57, SMARCC2/BAF170, DPF1/BAF45B, DPF3/BAF45C, ACTL6B/BAF53B genes. The nBAF complex along with CREST plays a role regulating the activity of genes essential for dendrite growth.
Identifier: GO:0071565
Parent terms: is a SWI/SNF superfamily-type complex
Aspect: cellular component
Evidence codes: IBA biological aspect of ancestor; IEA electronic annotation

Genes annotated directly (8):
- ARID1B (AT-rich interaction domain 1B): part of, IBA
- SMARCC2 (SWI/SNF related, matrix associated, actin dependent regulator of chromatin subfamily c member 2): part of, IBA; IEA
- SS18L1 (SS18L1, nBAF chromatin remodeling complex subunit): part of, IEA
- SMARCC1 (SWI/SNF related, matrix associated, actin dependent regulator of chromatin subfamily c member 1): part of, IBA; IEA
- DPF1 (D4, zinc and double PHD fingers family 1): part of, IBA
- ARID1A (AT-rich interaction domain 1A): part of, IBA
- SMARCE1 (SWI/SNF related, matrix associated, actin dependent regulator of chromatin, subfamily e, member 1): part of, IEA
- SMARCB1 (SWI/SNF related, matrix associated, actin dependent regulator of chromatin, subfamily b, member 1): part of, IBA; IEA
